Organism: Homo sapiens
Source: CellMarker 2.0
Tissue: Blood
Condition: normal

Marker genes (24):
- CD27 (CD27 molecule): experiment (PMID 28929596)
- CD24 (CD24 molecule): experiment (PMID 25015272, 34557188)
- HOXB2 (homeobox B2): experiment (PMID 31968262)
- CXCR4 (C-X-C motif chemokine receptor 4): experiment (PMID 31968262, 32351704)
- CD19 (CD19 molecule): experiment (PMID 25015272, 34557188, 35185925, 35386690)
- IL21R (interleukin 21 receptor): experiment (PMID 31968262)
- MS4A1 (membrane spanning 4-domains A1): experiment (PMID 34521850)
- TCL1B (TCL1 family AKT coactivator B): experiment (PMID 31968262)
- CC19: experiment (PMID 32973793)
- IGHD (immunoglobulin heavy constant delta): experiment (PMID 32351704)
- TCL1A (TCL1 family AKT coactivator A): experiment (PMID 31968262, 32351704, 32954948, 34001847, 34521850)
- CD38 (CD38 molecule): experiment (PMID 25015272)
- PCDH9 (protocadherin 9): experiment (PMID 31968262)
- PLPP5 (phospholipid phosphatase 5): experiment (PMID 32351704)
- YBX3 (Y-box binding protein 3): experiment (PMID 31968262)
- GCNT1 (glucosaminyl (N-acetyl) transferase 1): experiment (PMID 31968262)
- CD40LG (CD40 ligand): experiment (PMID 34557188, 34802108)
- IgD: experiment (PMID 28929596, 31543876, 34557188, 34802108, 35185925, 35250991)
- IGHM (immunoglobulin heavy constant mu): experiment (PMID 32351704)
- IL4R (interleukin 4 receptor): experiment (PMID 31968262, 32351704, 34001847)
- SEMA4A (semaphorin 4A): experiment (PMID 31968262)
- APLP2 (amyloid beta precursor like protein 2): experiment (PMID 32351704)
- SATB1 (SATB homeobox 1): experiment (PMID 31968262)
- FCER2 (Fc epsilon receptor II): experiment (PMID 32351704)

Cell type: Naive B cell, Blood
Cell Ontology: CL:0000788
Papers: Purification and immunophenotypic characterization of human B cells with regulatory functions. Methods in molecular biology (Clifton, N.J.) 2014 (PMID 25015272) | Hypogammaglobulinemia in children: a warning sign to look deeply?. APMIS : acta pathologica, microbiologica, et immunologica Scandinavica 2017 (PMID 28929596) | A Computational Pipeline for the Diagnosis of CVID Patients. Frontiers in immunology 2019 (PMID 31543876) | Memory B Cell Activation, Broad Anti-influenza Antibodies, and Bystander Activation Revealed by Single-Cell Transcriptomics. Cell reports 2020 (PMID 31968262) | Single-cell RNA sequencing reveals the heterogeneity of liver-resident immune cells in human. Cell discovery 2020 (PMID 32351704) | An atlas of immune cell exhaustion in HIV-infected individuals revealed by single-cell transcriptomics. Emerging microbes & infections 2020 (PMID 32954948) | Blood Lymphocyte Subsets for Early Identification of Non-Remission to TNF Inhibitors in Rheumatoid Arthritis. Frontiers in immunology 2020 (PMID 32973793) | Rapid isolation and immune profiling of SARS-CoV-2 specific memory B cell in convalescent COVID-23 patients via LIBRA-seq. Signal transduction and targeted therapy 2021 (PMID 34001847)
